Organism: Macaca mulatta
Source: Gene Ontology annotations
Aspect: biological process
Evidence codes: IEA electronic annotation

Genes annotated directly (2):
- UGCG (UDP-glucose ceramide glucosyltransferase): involved in, IEA
- FABP2 (fatty acid binding protein 2): involved in, IEA

Further genes annotated to more specific terms (5):
NPC1L1, NPC1, CD36, LDLR, CEL

GO term: intestinal lipid absorption
A process in which lipids are taken up from the contents of the intestine.
Identifier: GO:0098856
Parent terms: is a intestinal absorption
Child terms with annotated genes: intestinal cholesterol absorption (5)
